# pentosyltransferase activity

Organism: Sus scrofa
Source: Gene Ontology annotations
Aspect: molecular function
Evidence codes: IEA electronic annotation

Catalysis of the transfer of a pentosyl group from one compound (donor) to another (acceptor).

Genes annotated directly: enables, IEA (5):
MTAP, PNP, QPRT, UPP1, UPP2

Further genes annotated to more specific terms (47):
ANKS6, APRT, ARF4, ART1, ART3, ART4, ART5, GXYLT1, GXYLT2, HPRT1, LACC1, LARGE1, LARGE2, NAMPT, NEURL4, PARP1, PARP11, PARP12, PARP14, PARP15, PARP16, PARP2, PARP3, PARP4, PARP8,
PARP9, PKM, POGLUT1, POGLUT2, POGLUT3, PPAT, PRTFDC1, QNG1, QTRT1, QTRT2, RXYLT1, SIRT2, SIRT4, SIRT6, TIPARP, TNKS, TNKS2, UMPS, XXYLT1, XYLT1, XYLT2, ZC3HAV1

Identifier: GO:0016763
Synonyms: transferase activity, transferring pentosyl groups
Parent terms: is a glycosyltransferase activity
Child terms with annotated genes: NAD+ poly-ADP-ribosyltransferase activity (21); amidophosphoribosyltransferase activity (1); nicotinate-nucleotide diphosphorylase (carboxylating) activity (1); orotate phosphoribosyltransferase activity (1); purine-nucleoside phosphorylase activity (3); tRNA-guanosine(34) queuine transglycosylase activity (3); pyrimidine-nucleoside phosphorylase activity (2); NAD+-dinitrogen-reductase ADP-D-ribosyltransferase activity (1); xylosyltransferase activity (11); nicotinamide phosphoribosyltransferase activity (1); purine phosphoribosyltransferase activity (3); NAD DNA ADP-ribosyltransferase activity (3); NAD+-protein mono-ADP-ribosyltransferase activity (18)
